# endoplasmic reticulum-organelle membrane tether activity

Organism: Bos taurus
Source: Gene Ontology annotations
Aspect: molecular function
Evidence codes: IEA electronic annotation

The binding activity of a molecule that brings together two membranes, either via membrane lipid binding or by interacting with a membrane protein, to establish or maintain membrane contact sites and mediate organelle exchange and communication.

Genes annotated directly (1):
- PDZD8 (PDZ domain containing 8): enables, IEA

Further genes annotated to more specific terms (3):
RETREG2, RETREG3, SELENON

Identifier: GO:0170009
Parent terms: is a membrane-membrane adaptor activity
Child terms with annotated genes: mitochondrion-endoplasmic reticulum membrane tether activity (2); endoplasmic reticulum-autophagosome adaptor activity (2); endoplasmic reticulum-endosome tether activity (1)
